GOBP_MYOFIBRIL_ASSEMBLY
Homo sapiens, MSigDB 2026.2.Hs, GO biological process

myofibril assembly

Exact source: GO:0030239

Members (69):
- KRT8 (keratin 8)
- MIR1-1 (microRNA 1-1)
- TMOD1 (tropomodulin 1)
- PGM5 (phosphoglucomutase 5)
- PDGFRB (platelet derived growth factor receptor beta)
- KRT19 (keratin 19)
- LMOD1 (leiomodin 1)
- ADPRHL1 (ADP-ribosylhydrolase like 1)
- MYOM3 (myomesin 3)
- MYH6 (myosin heavy chain 6)
- CAV3 (caveolin 3)
- MYOM2 (myomesin 2)
- AKAP13 (A-kinase anchoring protein 13)
- NEURL2 (neuralized E3 ubiquitin protein ligase 2)
- ANKRD1 (ankyrin repeat domain 1)
- MYH11 (myosin heavy chain 11)
- MYBPC1 (myosin binding protein C1)
- MYL9 (myosin light chain 9)
- PDGFRA (platelet derived growth factor receptor alpha)
- FLNC (filamin C)
- CASQ2 (calsequestrin 2)
- NEBL (nebulette)
- SYNPO2L (synaptopodin 2 like)
- NEB (nebulin)
- CSRP2 (cysteine and glycine rich protein 2)
- MYL2 (myosin light chain 2)
- PROX1 (prospero homeobox 1)
- SMAD4 (SMAD family member 4)
- TNNT1 (troponin T1, slow skeletal type)
- FLII (FLII actin remodeling protein)
- OBSL1 (obscurin like cytoskeletal adaptor 1)
- SIX4 (SIX homeobox 4)
- ACTA1 (actin alpha 1, skeletal muscle)
- OBSCN (obscurin, cytoskeletal calmodulin and titin-interacting RhoGEF)
- LMOD3 (leiomodin 3)
- MYBPH (myosin binding protein H)
- FHOD3 (formin homology 2 domain containing 3)
- CASQ1 (calsequestrin 1)
- MYBPC3 (myosin binding protein C3)
- ACTN2 (actinin alpha 2)
- MYOZ3 (myozenin 3)
- TMOD3 (tropomodulin 3)
- TMOD2 (tropomodulin 2)
- BMP10 (bone morphogenetic protein 10)
- MYPN (myopalladin)
- MYLK3 (myosin light chain kinase 3)
- ACTC1 (actin alpha cardiac muscle 1)
- CSRP1 (cysteine and glycine rich protein 1)
- CFLAR (CASP8 and FADD like apoptosis regulator)
- EDN1 (endothelin 1)
- MYOM1 (myomesin 1)
- TMOD4 (tropomodulin 4)
- PLEC (plectin)
- PRKD1 (protein kinase D1)
- LMOD2 (leiomodin 2)
- CSRP3 (cysteine and glycine rich protein 3)
- NRAP (nebulin related anchoring protein)
- CAPN3 (calpain 3)
- MYBPC2 (myosin binding protein C2)
- TCAP (titin-cap)
- TTN (titin)
- WDR1 (WD repeat domain 1)
- KLHL41 (kelch like family member 41)
- MYH3 (myosin heavy chain 3)
- MYOZ2 (myozenin 2)
- TPM1 (tropomyosin 1)
- TNNT2 (troponin T2, cardiac type)
- TNNT3 (troponin T3, fast skeletal type)
- MYOZ1 (myozenin 1)
